# combined oxidative phosphorylation deficiency 43

Organism: Rattus norvegicus
Source: Rat Genome Database disease ontology annotations
Evidence codes: ISO sequence orthology

A combined oxidative phosphorylation deficiency that has material basis in homozygous or compound heterozygous mutation in the TIMM22 gene on chromosome 17p13.3.

Genes annotated directly (1):
- Timm22 (translocase of inner mitochondrial membrane 22): ISO from OMIM; ISO from ClinVar PMID:25741868

Identifier: DOID:0112116
Synonyms: COXPD43; TIMM22-RELATED DISORDER
Parent terms: is a autosomal recessive disease; is a combined oxidative phosphorylation deficiency
